# Activated PI3K-delta syndrome 1

Organism: Homo sapiens
Source: Orphanet rare diseases and associated genes

Associated genes (1):
- PIK3CD (phosphatidylinositol-4,5-bisphosphate 3-kinase catalytic subunit delta): disease-causing germline mutation(s) (gain of function), PMID:24136356

Identifier: ORPHA:693661
Parent terms: is a Activated PI3K-delta syndrome
